Gene list: SCH
Species: Homo sapiens
Database: Harmonizome dataset GDSC Cell Line Gene Expression Profiles
Set type: cell line
Association: gene-cell line associations by differential expression of gene across cell lines
Measurement: gene expression by microarray

High expression (351):
LGALS13, LRP2, FBXO9, CCKBR, SLC7A4, LAMB4, REEP1, NELFE, RAB5A, ABCG2, TGFBR3, ACOX1, EDF1, ITSN1, MTIF2, SETD3, MPZL1, ENPEP, SLC38A1, HSD17B1, VPS35, CYP11A1, ITPKC, FOXO4, EIF3J,
SLC28A3, MAGEA11, SNAP23, IQGAP1, DOCK9, RNF13, SLC12A3, AOC2, ALAD, ATMIN, FAM76A, SNX2, CDH5, MBNL3, EZR, SMC3, ZMYND11, SNX6, SEMA6D, CXCR6, TRIM33, MAN2A1, ATF6, GLB1, EGLN2,
CTSV, TNKS2, TSC22D2, GAB2, EMILIN2, CMTM6, CPZ, AKAP13, ERAL1, MYLIP, CYP19A1, TFCP2L1, BRAF, MRS2, IGF2BP3, CPVL, WWC1, GSK3B, MUTYH, WASHC4, ZNF468, LAMB1, TJP1, RABAC1, SLC5A6,
BAZ2A, LAMA1, PTN, DNAJC13, RNF5, FNBP1L, WWC2, SHOX, GREB1L, SMAD5, SETD5, SLC11A2, UBE3A, SERPINC1, YTHDF2, NLRP2, SH3BP5, PPM1B, HOMER1, HIC2, SART3, HSD3B1, AP1G1, CTPS1, ACTA1,
PAK6, TGM1, SKP2, CRYBA1, LRPPRC, ACVR2B, MPHOSPH10, TUG1, ZNF257, SERTAD3, ZWILCH, PRR5, AP2B1, SH2D4A, M6PR, PBX2, POLR3B, HMOX1, ARHGAP28, CSNK2B, TREML2, MYL11, GCM1, HACD2, CEP104,
AP3D1, SRP19, CCNE1, CASQ2, AHCYL1, PSME3, CDC73, AAK1, PLEKHA6, FUT8, CENPN, INSL4, ARID3A, TBC1D5, GATA6, PCBP1, PIAS1, SLC2A3, SNX27, MSX2, MAPK14, BAG6, CDC42, POU4F3, ASXL2,
SH3GL3, CUZD1, CAPN6, NMRK2, WDR48, RFK, SMPDL3A, DVL3, SLC9A1, TREH, CGA, SEMA4C, CDC14B, CLEC1A, IL36RN, VGLL1, NPPB, KPNA6, ZNF331, MFAP5, SLC25A36, USP10, GALT, REST, DDX21,
CDKN1C, KIF5B, RASL11B, TAF1B, SLC4A1AP, ACTR6, NIPA2, WAPL, RAD23B, MOB3B, SLCO2A1, TYRO3, ADAP2, NCOA1, PDCD6IP, DSC2, TOE1, CRTC3, LAMC1, UPF2, AP2A2, SMAD5-AS1, ST3GAL2, GNAQ, EPRS1,
KRAS, ZC3H15, DKFZP586I1420, ADAMTSL4, ZNF574, DLX4, SLC6A4, SOAT1, ADGRG3, PPP4R3A, MCAM, UGP2, NBPF10, CLIP1, PLEKHF1, RAB11A, GPATCH8, LHB, USP8, GOSR1, NVL, ZBED1, IRX4, PURA, WNT6,
SNAP29, RYBP, EP300, OLFML1, AMDHD2, TIAM1, DNAJC15, RAB4B, TAX1BP1, MORF4L1, GSTA3, ALAS1, ACIN1, SRPK1, FLOT2, IGF2BP2, JADE2, FOLR1, ATP2B1, MAPK6, FABP3, SLC19A2, CILK1, OSBPL9, YY1,
SCD5, CDK11B, BECN1, NFAT5, PRKCZ, EEA1, HOOK1, BRCA2, SRP72, FNDC3B, GATA3, NAALAD2, ASTE1, DNMT3B, RSRC1, PHF3, PCK2, PIP4K2A, C5AR2, PPM1H, SUPT3H, MBD4, RXYLT1, ZNF638, GARS1,
MEPE, EDC3, SUZ12, ABTB2, ANKRD6, TFAP2C, TEAD4, WNT7A, GSTZ1, TRPV6, SLC27A6, S1PR5, SNX24, WNT11, CEP63, CYB5R1, CLN3, ZNF440, CD55, SORT1, EPS15, CFAP74, PCDHB1, OSBPL11, FBXL14,
YAP1, DNAJB9, ATP6V1B1, MYH6, BASP1, RPN2, HSPBAP1, TEAD1, SYNPO, DCAF6, NSUN7, ZNF165, TRAK1, OLR1, DPP8, PPFIBP2, ATF1, ZFYVE9, RNF31, HSD11B2, SLC25A37, RALA, THRB, MEIS3P1, GSK3A,
ACTG2, BRD2, ADIPOR2, EMP2, TSC22D1, GMEB1, YPEL5, PLEKHG6, NCOA2, CSF3R, SMOX, PEG3, RASGRP2, MED1, CELA2A, MTARC1, EXPH5, FBL, VPS26A, PRKCI, CEBPA, LAIR2, PDPK1, RRAGC, SMARCA2,
BIN2

Low expression (266):
FBXO38, CASP8AP2, CCDC85B, CCP110, MUM1, LRBA, G3BP2, IKBKB, CAPRIN2, TSN, ELMO2, MPC2, EPC1, NOD1, PREX2, GOLGA3, SHPK, FAM89B, AARS1, GSTA1, COX7A2, PPP2R5B, AMT, H4C3, ASB1,
LDHA, RFC1, VIM, TTC33, KLF2, ST6GALNAC4, LAMTOR2, ZNF41, NDUFB6, H2AZ2, ARHGAP35, NDRG3, IDS, LANCL1, NDUFB3, GLIPR1, B4GALT2, PTTG3P, ATP5MC3, DCTN3, PSMC3IP, POP4, GLCE, AP3M2, PDE4D,
DCUN1D2, ZNF337, GLTP, UBL4A, MCAT, NUP62, COPZ1, KBTBD4, UBL5, EPM2A, MADD, NSUN3, OASL, IP6K2, NME7, PTDSS1, TIMP1, GEM, TENT4A, SSR2, VDAC3, SLC25A22, HNMT, VKORC1, WDR55,
RHOQ, NAP1L2, THG1L, DYNC2I1, EP400, NEU3, REC8, ARMC9, ZZEF1, GIT2, TRAF6, ORC3, PTPRD, HADH, MRM2, USP48, GOLGA7, QSER1, NFIC, GRK5, EML1, ECHS1, GDI1, LRP8, UBE2V2,
MDN1, CHCHD7, SPAG7, STX10, FMR1, MAPK10, SLC25A12, ABHD14A, NCAPH2, TRAPPC2, RRP1B, ABHD2, GALNT2, CEP192, HDAC3, MTO1, TIMM8A, CLCF1, ACRV1, SLC20A1, SH3BGRL3, SIDT1, HSPA4L, XPA, SCLY,
PTGDR2, LSM8, ERO1A, ROCK2, GPX1, GPI, CAPN10, SUMO1, RETSAT, EDNRA, BUD23, CILP, TMEM70, PRAF2, PIM2, NUDT2, LSM1, PRPS2, RHOF, GEMIN8, SUB1, DAZAP2, TUBA4B, COPS7B, PSMD13,
DMXL2, CASP1, PIN4, POLB, JUN, BICRA, DDX56, REV3L, CEND1, FTO, IVD, INTS1, SLC35A1, OPRL1, IRAK4, ATG4B, STS, BTBD1, QTRT1, SNRPD1, LYRM2, FRYL, MANEA, TCFL5, PCID2,
POLR2G, MYOZ2, DDB2, STK39, RBMX, ALDH1B1, ADGRG2, IFT52, ZNF226, PTPRR, CIDEB, CAMSAP1, ANXA1, NOS1, LOX, HAUS7, KYAT1, PTPN11, CD82, HMGN2, GPR21, SPATA6, OGT, STX2, MAGED2,
PYCR3, HSPE1, IFT81, SLC25A5, CDH10, GNAI2, MECOM, PCSK1, HIBCH, PSORS1C1, NFATC2IP, NAPA, ERCC3, N4BP1, AHSP, ABI2, ALDOA, SNED1, SLC25A23, LMF2, PLAUR, TCTA, PLP1, CLSTN1, SPIDR,
BTN3A2, ECH1, UQCRQ, NDUFAB1, MRPL17, DECR1, TUBG1, UBE3C, TYMS, MCTP1, SGSM2, UXS1, VAMP1, TTC13, TMEM131L, CRYBG2, SV2C, PSMD9, IFNGR2, EIF2B1, TNN, PLPP1, ABCA12, PLP2, UBE2G2,
CHRNA6, CBR4, DCTPP1, TWF2, SEPTIN2, SRD5A1, GLA, BCL2L10, UQCR11, ZFYVE16, APOO, PAQR4, RGS20, EGR2, MYEF2, NAA16
